Organism: Mus musculus
Source: miEAA, miRTarBase mature

microRNAs (1):
mmu-miR-140-5p

microRNA set: Zfp868
